autosomal dominant intellectual developmental disorder 6
Danio rerio, Alliance of Genome Resources disease annotations

An autosomal dominant intellectual developmental disorder that has material basis in an autosomal dominant mutation of the GRIN2B gene on chromosome 12p13.1.

Identifier: DOID:0070036
Synonyms: autosomal dominant intellectual developmental disorder 6, with or without seizures; autosomal dominant mental retardation 6; autosomal dominant mental retardation 6, with or without seizures; autosomal dominant non-syndromic intellectual disability 6; INTELLECTUAL DISABILITY, AUTOSOMAL DOMINANT 6; MRD6
Parent terms: is a autosomal dominant intellectual developmental disorder; is a visual epilepsy
Evidence codes: IEA electronic annotation

Associated genes (2):
- grin2ba (glutamate ionotropic receptor NMDA type subunit 2B a): implicated via orthology, IEA based on GRIN2B (Hsa)
- grin2bb (glutamate ionotropic receptor NMDA type subunit 2B b): implicated via orthology, IEA based on GRIN2B (Hsa)
